Transcription factor: ZNF865 (zinc finger protein 865)
Species: Homo sapiens
Database: ChEA3 tissue library, all tissues
Content: genes co-expressed with the factor in samples of this tissue

Co-expressed genes (300):
SCAF1, CIC, PRR12, FBRS, INTS1, PPP6R1, ANAPC2, TMEM259, FBRSL1, REXO1, GNB2, NCOR2, ERF, PPP1R12C, MED25, SF3A2, KLF16, OGFR, DCAF15, ATXN2L, CSNK1G2, SBNO2, CLASRP, CENPB, DNM2,
SLC2A4RG, SBF1, UPF1, CAPN15, TGFB1, USF2, TAOK2, SEPTIN9, ZNF787, BTBD2, DVL1, U2AF2, RXRA, SYMPK, SCRIB, AKT1S1, STRN4, TNRC18, CTDNEP1, GRK2, FBXL19, XAB2, ZNF316, PCNX3, PRRC2A,
EHBP1L1, TNK2, CNOT3, EML3, SLC4A2, PRKACA, INPPL1, WDTC1, KMT2B, BAG6, PKN1, SNRNP70, PNPLA6, RPS6KA4, BCL9L, MINK1, PTPN23, PHRF1, PACS1, CSK, IRF2BP1, HNRNPUL1, ZYX, ATXN7L3, AKT1,
EPN1, NELFB, SART1, CLUH, HDAC7, PPP1R9B, PKD1P1, REPIN1, CARM1, DENND4B, GNAI2, MOGS, MAPKAPK2, LENG8, RAVER1, MIB2, RP11-958N24.1, PLEKHM2, RAB35, SF1, CTDSP1, ZMIZ2, SDF4, GAK, INF2,
NDOR1, MAP3K11, CLCN7, NUCB1, GRINA, LRP10, TLE5, ABHD17A, CHERP, ZNF598, MLLT1, HDAC10, MLLT6, DGKZ, LRCH4, CAPNS1, MYO9B, PXN, PRKCSH, ANXA11, WDR81, TYK2, ZDHHC8, ULK1, AGRN,
TFE3, SH3BP1, PBX2, IRAK1, MAP2K7, DHX34, POLRMT, TRAPPC14, TMEM250, GSK3A, RARA, MAFK, ZNF777, ATP6V0C, NACC1, SH3BP5L, NOP53, SETD1A, CRTC2, ESRRA, SKI, MGRN1, MXD4, MAP2K2, KHSRP,
GAA, MEF2D, PIEZO1, SLC38A10, MAZ, TAF1C, MTA1, FLII, KDM5C, PLXNB2, ARHGEF1, SUN2, ARAP1, ARFGAP1, NBEAL2, GRK6, TCIRG1, SREBF1, LMF2, TRIM28, VASP, MED15, CPSF1, STK11, ZNF768,
ATN1, FASTK, CLPTM1, SH3GLB2, NPEPL1, PGAP6, TRABD, ABCD1, SMG5, KIAA2013, PITPNM1, MARK2, RAPGEF1, SZRD1, CAMTA2, MGAT4B, UBE2M, DGKQ, ATG2A, EFHD2, INO80E, ARHGEF18, UBALD2, HSF1, STK40,
MAP7D1, CEP170B, APH1A, ATP13A1, SIN3B, FKBP8, HCFC1, POM121, AP5B1, SRRM2, CPTP, NEURL4, USP19, ZNF710, ENGASE, FHOD1, ARHGEF2, PARP10, SRCAP, TRAF7, MAPK8IP3, AMDHD2, LASP1, CHPF2, MKNK2,
ABCA7, FBXL6, FBXW5, ACTN4, ZNF628, CHMP4B, SH2B1, RAI1, GATAD2A, DUS1L, MGAT1, FAM53B, TBC1D10B, ANKRD52, RUSF1, ZNF592, ZSWIM8, CAPN1, RAB1B, HNRNPL, DPP7, SIPA1, KLF13, STAT6, PTPA,
GTPBP6, RNF44, PIP5K1C, ELF4, PTBP1, MBD6, PNPLA2, TEPSIN, AXIN1, MAN2C1, RAB5C, AP3D1, FMNL1, UBTF, SUPT5H, TRIM8, PPAN-P2RY11, FURIN, AP5Z1, UNC93B1, SUPT6H, CIZ1, GMIP, MBD3, MBOAT7,
SHKBP1, ARHGAP4, H1-10, DVL3, ZC3H7B, PPP1R18, ACAP3, MYO18A, RHOT2, TOR4A, PHC2, MYH9, LRP5, RPL28, BCL3, ZER1, ZDHHC5, ARHGAP45, TSC22D4, HIRA, BCAR1, CUEDC1, PRR14, GIT1, VPS51
